Flusilazole
Homo sapiens, DSigDB

Evidence: PubChem bioassay activity

Targets (6):
- NR1H4 (nuclear receptor subfamily 1 group H member 4): Potency 22.3872 uM
- AR (androgen receptor): Potency 7.1475 uM; Potency 48.9662 uM; AR Potency (uM) 58.829 uM; Potency 61.1306 uM
- ESR1 (estrogen receptor 1): Potency 48.9662 uM; ER Potency (uM) 52.4314 uM; Ratio Potency (uM) 54.941 uM; Potency 61.1306 uM
- CYP19A1 (cytochrome P450 family 19 subfamily A member 1): Potency 0.3164 uM; Potency 0.5448 uM
- NR3C1 (nuclear receptor subfamily 3 group C member 1): Potency 54.941 uM
- AHR (aryl hydrocarbon receptor)
